Set: PMC3724450-NIHMS484220-supplement-3.xls-24h 3Fold Up Genes H358-Symbol
Species: Homo sapiens
Database: Enrichr library Rummagene signatures
Study: PMC3724450
Set type: gene sets mined from supplementary tables of open-access papers
Resource: https://rummagene.com/

Labelled up (78):
SLAMF9, RIMKLA, EDN1, ACKR3, SERPINB7, TMEM45B, TNFAIP3, ADM, KDM3A, KRTAP2-1, ADAM8, LYPD3, FBXO32, CDKN1A, BNIP3, NDRG1, HK2, TMEM74B, KRTAP2-4, TMEM45A, DEPP1, MAFB, LOX, UGP2, SDCBP2,
MAD1L1, BIK, ALDOC, MAP3K7CL, STC1, HBEGF, KRTAP2-2, IGFBP3, PPP1R3C, FBN2, TMEM158, DDIT4, ANGPTL4, LBH, ATF3, MMP10, EGLN3, ARRDC4, OXTR, RPS29, KISS1R, PDGFB, SLC2A14, UPK1A, PRDM1,
TUBB6, DNAJB2, SLC2A3, DDIT4L, G0S2, PFKFB3, RNASE4, CSF2, AGR2, SPAG4, ENO2, LYZ, KRTAP2-3, ANKRD37, RGCC, FAM13A, CCNG2, MAFF, IL23A, SPINK1, P4HA1, TXNIP, GLRX, LY6H, MMP1,
OLFML2A, DUSP1, ISG20
